P7.pap
Caenorhabditis elegans, WormBase anatomy annotations

post-embryonic cell of pedigree P7.pap

Identifier: WBbt:0007264
Parent terms: is a post-embryonic cell

Genes expressed here (34):
- alx-1 (Apoptosis-linked gene 2-interacting protein X 1): WBPaper00026869
- cdf-1 (Cation diffusion facilitator family protein 1;Zinc transporter 1): WBPaper00005255
- ceh-20 (Homeobox protein ceh-20): WBPaper00028766
- cki-2 (Cyclin-dependent kinase inhibitor domain-containing protein): WBPaper00034720
- cwn-2 (Protein Wnt-2): WBPaper00028436
- dab-1 (PID domain-containing protein): WBPaper00006219
- daf-12 (Nuclear hormone receptor HR3;Nuclear hormone receptor family member daf-12): WBPaper00004181
- ddb-1 (DNA damage-binding protein 1): WBPaper00028868
- dep-1 (Receptor-type tyrosine-protein phosphatase dep-1): WBPaper00025197
- dre-1 (F-box domain-containing protein;F-box protein dre-1): WBPaper00029151
- ect-2 (Protein ECT2): WBPaper00026774
- egl-17 (uncharacterized protein): WBPaper00003045
- egl-18 (Putative transcription factor egl-18): WBPaper00005609; WBPaper00006429
- eor-1 (C2H2-type domain-containing protein;Zinc finger protein): WBPaper00005344
- eor-2 (EOR-2): WBPaper00005344
- eps-8 (SAM domain-containing protein;SH3 domain-containing protein): WBPaper00027626
- gon-4 (GON-4-like protein): uncertain, WBPaper00004450
- let-765 (Protein strawberry notch homolog): WBPaper00036029
- lin-12 (lin-12/Notch intracellular domain): WBPaper00002277
- lin-17 (Frizzled-4): WBPaper00002543
- lin-25 (Protein lin-25): WBPaper00003330
- lin-36 (Protein lin-36): WBPaper00003632
- lst-5 (C2H2-type domain-containing protein): WBPaper00050572
- mab-5 (Homeobox protein mab-5): WBPaper00001798
- mir-84 (ncRNA): WBPaper00025025
- mom-2 (Protein mom-2): WBPaper00024383; WBPaper00028436
- pig-1 (Maternal embryonic leucine zipper kinase): uncertain, WBPaper00027680
- plx-1 (Sema domain-containing protein): WBPaper00005257; WBPaper00025240
- pry-1 (Axin-like protein pry-1): uncertain, WBPaper00005278
- sel-2 (Putative neurobeachin homolog): WBPaper00028987 | uncertain, WBPaper00005281
- sel-8 (Protein lag-3): uncertain, WBPaper00004207
- smp-1 (Sema domain-containing protein;Semaphorin-1A): WBPaper00025240
- sur-2 (Mediator of RNA polymerase II transcription subunit 23): WBPaper00002286
- vang-1 (Vang-like protein): WBPaper00032129
